Organism: Homo sapiens
Source: Enrichr library TargetScan microRNA 2017
Set type: predicted targets of a microRNA
Resource: http://www.targetscan.org/

Genes (469):
AARSD1, ABCB9, ABCF2, ABL2, ACTR2, ACVR1B, ACVR2A, ADAMTS6, AGAP3, AK1, AKAP11, ALDH1A3, ALX4, AMER3, ANK3, ANO7, AOPEP, AP1G1, ARAP1, ARHGAP23, ARHGEF18, ARHGEF37, ARIH1, ARSD, ARSG,
ASGR1, ATAD3C, ATP2B1, ATP6V1E1, ATP9A, ATP9B, ATXN7L3, BACE2, BBS7, BCL11A, BCL9L, BCLAF1, BICD2, BMP8A, BTNL9, C10orf95, C11orf87, C19orf44, C1QTNF2, C22orf39, C5orf15, C5orf46, CACNA1E, CACNB1, CACNG8,
CAMK1D, CAMSAP2, CATIP, CAV1, CCDC184, CCDC25, CCDC69, CCN4, CCNL2, CCPG1, CCT2, CD5, CD6, CDK2AP1, CDKN1C, CDKN2B, CDS1, CELF1, CELF4, CEMIP2, CEP20, CERS6, CFAP410, CFAP61, CLCN5,
CLCN6, CLN8, CMTM4, COXFA4, CPEB1, CPEB4, CPLANE2, CSRP1, CTC1, CTNNBIP1, CTSC, CUL3, CUX1, CXADR, CXCL12, DACT2, DAP, DAPK2, DAZ1, DAZ2, DAZ3, DAZ4, DCAF1, DCDC2, DECR2,
DERA, DGCR8, DHFR, DIAPH1, DLC1, DNAJA4, DNMT3A, DPH3, DPY19L1, DRD4, DSCC1, E2F3, EDN1, EFNA4, EGR1, EGR4, EIF4H, EIF5A2, ELN, EOGT, EP400, EPHB2, EPHX3, ERC1, ETV1,
ETV6, EXTL1, FAM204A, FAM86B1, FAXC, FBXL20, FBXO28, FBXO3, FBXW2, FBXW8, FLYWCH1, FOXK1, FOXL2, FOXN1, FOXRED2, FRAS1, FRAT2, FRG2C, FRMD4A, FRMD6, FXN, FZD2, GABBR2, GCOM1, GDAP2,
GET4, GFAP, GFUS, GGPS1, GIGYF1, GIN1, GJD3, GLCE, GLTP, GM2A, GOSR2, GPAT4, GRIP2, GSE1, GUCA1A, GZF1, H1-0, H2AZ2, H2BW1, HADH, HELZ, HIPK1, HNRNPUL1, HNRNPUL2, HOXA3,
HOXC5, HOXC8, HPSE, HS2ST1, HS6ST2, HSD17B1, HSPA12A, ICMT, IDS, IFNA10, IFNAR1, IFT70B, IKBKG, IL13RA1, ILDR2, JMY, JRK, JUP, KATNIP, KCMF1, KCNA1, KCNK12, KCNQ5, KCTD5, KIAA0319,
KLHL15, KPNA4, KPNA6, LAPTM4B, LAPTM5, LARP1B, LEAP2, LEP, LINC01465, LINC01565, LINC02915, LMLN, LONRF2, LPIN1, LRATD1, LRP11, LRP6, LRRN4CL, LTAP1, LTBP2, MAFB, MAP3K13, MAP3K9, MAP6D1, MAP7D2,
MAPDA, MAPK1, MAST3, MBP, MBTPS1, MDM2, METTL2A, METTL6, MILR1, MLEC, MOBP, MPHOSPH8, MR1, MRPS23, MSC, MSRA, MTCH2, MTHFSD, MVD, MYO10, MYO5A, MYO6, MYOD1, NACC2, NAIF1,
NCAPD3, NCAPH, NDFIP1, NEXMIF, NFE2L1, NIBAN2, NKD1, NPY2R, NR1D2, NRGN, NRXN1, NSD1, NSD2, NSG2, NUP43, NXPE3, OLIG1, OPA1, OPN5, OPRM1, ORAI2, ORC5, OST4, OTP, OTX1,
P2RX7, PAFAH1B2, PAN3, PARP11, PCID2, PCMTD1, PDE11A, PDE4C, PDGFRB, PDK3, PDPR, PDSS2, PEX10, PGM2L1, PIP4K2A, PKNOX1, PLBD2, PLEKHG1, PLEKHG2, PLEKHG5, PLEKHG7, PLEKHH2, PMEPA1, PODNL1, POLE3,
POLR2M, POP1, POU3F2, PPP1R3B, PPP2R5C, PRDM16, PRDM2, PRDX6, PREX1, PRICKLE2, PRR27, PRR3, PRSS22, PRTG, PRUNE1, PSME3, PTGR3, PTPRU, QKI, RAB11FIP1, RAB19, RAB22A, RAB3IP, RAD18, RADX,
RALGAPA2, RANBP9, RAP1B, RBBP8, RBM14, RBM8A, REPIN1, REXO4, RHBDL3, RIC8B, RICTOR, RIMOC1, RNF150, RPS6KA2, RPS6KA3, RPS9, RRN3, RTF1, SAMD11, SAMD12, SAMTOR, SCN2B, SCRN1, SCRT2, SERTAD2,
SFTA3, SGK2, SH3KBP1, SH3PXD2B, SHANK2, SHISA9, SIN3A, SIRPA, SIX2, SIX3, SIX6, SKI, SLC12A5, SLC25A16, SLC25A42, SLC25A45, SLC25A46, SLC39A11, SLCO4C1, SNN, SNX1, SNX30, SOCS4, SOCS5, SOCS6,
SORCS3, SOX11, SPATS2L, SPRED2, SRGAP1, SSH1, STARD7, STIM2, STK4, STOML3, STPG1, STRN, SYNRG, SYT1, TAB3, TAFA5, TARS3, TBC1D10B, TBC1D20, TCEANC2, TEAD1, TEAD3, TENM4, TFAP2A, TFE3,
TGFBR3, TGOLN2, TIA1, TICRR, TIRAP, TLL2, TLR6, TMC4, TMEM169, TMEM184A, TMEM185B, TMEM229A, TMEM234, TMEM26, TMEM71, TNKS, TNRC6B, TNRC6C, TOLLIP, TP53INP1, TPRG1, TRAF3, TRAK1, TRIM14, TRIM6,
TSN, TSSK6, TTPAL, TUBB4A, TULP4, UCHL1, UFSP1, UNC13A, USP49, UTP15, VAPB, VGLL4, VIT, VRTN, VWA5B1, WDR1, WDR59, WNK1, WWC2, WWP2, YAF2, YAP1, YIF1B, YIPF4, ZBTB7A,
ZC3H12B, ZC3H12D, ZFP41, ZHX1, ZNF185, ZNF229, ZNF264, ZNF282, ZNF503, ZNF554, ZNF566, ZNF608, ZNF618, ZNF664, ZNF71, ZNF761, ZNF765, ZNF827, ZZEF1

Gene list: hsa-miR-518c
